Attention Deficit Hyperactivity Disorder
Homo sapiens, Enrichr library GeDiPNet 2023

Set type: genes associated with a disease
Resource: http://gedipnet.bicnirrh.res.in/

Genes (359):
AARS1 ABCD1 ACOXL ACSL4 ACTL6B ADAM12 ADCY2 ADGRL3 ADNP AGTR2 AK8 ALG13 ALKBH8 ANK3 AP3B2 ARF1 ARHGEF6 ARID2 ARV1 ARVCF ARX AS3MT ASCC2 ASPM ASTN2
ATP2C2 ATP6V1A AUTS2 BAZ1B BCORL1 BCR BMPR1A BORCS7-ASMT BRCA2 BRSK2 C12orf57 CACNA1A CACNA1B CACNA1C CACNA1H CACNB2 CALY CDK20 CEP112 CEP85L CFAP221 CHAF1B CHD2 CHD7 CHRNA4
CHRNA7 CHRNB2 CIC CLCN4 CLIP2 CLTC CNKSR2 CNNM2 CNR1 COL11A2 COL2A1 COMT CPLX1 CPLX2 CRBN CREBBP CRKL CSMD1 CSMD2 CSNK2A1 CSRNP3 CYFIP2 DDX3X DEAF1 DHCR7
DHDDS DHTKD1 DLG3 DMD DNM1 DPP6 DRD2 DRD4 DRD5 DYM DYNC1H1 DYNC1I2 EEF1A2 ELN EMP2 EPCAM FAN1 FAS FBXL16 FERMT3 FERRY3 FEZ1 FGD1 FGF12 FLI1
FLII FMR1 FOXP2 FRMPD4 FTSJ1 GABRA1 GABRB2 GABRB3 GABRG2 GATA4 GDI1 GIT1 GJB2 GLUD1 GNAQ GNAS GNB5 GNE GP1BB GPC6 GRIA4 GRIN2A GRIN2D GRM1 GRM5
GRM7 GRM8 GTF2I GTF2IRD1 HCFC1 HCN1 HDAC4 HDAC8 HDC HERC2 HIRA HIVEP1 HLA-DMB HLA-DPB2 HOXA2 HSPG2 IFNG IGF1 IKBKG IL1RAPL1 IQSEC2 IRAK1BP1 ITGA11 ITGAE ITIH3
ITPR3 JMJD1C JRK KCNA2 KCNB1 KDM4A-AS1 KIF11 KIF14 KIF5B KIF7 KMT2A KRAS LAMA1 LHCGR LIG4 LIMK1 LINC01572 MAGED2 MAGEL2 MAN2A2 MANBA MAPK1 MCTP2 MECP2 MED12
MED13 MED13L MEF2C MID2 MIR137HG MIR9-2HG MIR99AHG MITF MKRN3 MKRN3-AS1 MLH1 MLH3 MLIP MLXIPL MOBP MSH2 MSH6 MT-CO1 MT-CO2 MT-CO3 MT-ND1 MT-ND4 MT-ND5 MT-ND6 MT-TF
MT-TH MT-TL1 MT-TQ MT-TS1 MT-TS2 MT-TW MTFMT MUCL3 NBN NDN NDP NECAP1 NIPBL NLGN1 NOP56 NPAP1 NSUN2 NT5C2 NTM NTRK2 NUAK1 NUCLEOLIN NUS1 OBI1-AS1 OCRL
OPHN1 P2RX5-TAX1BP3 PAH PAK3 PALS2 PANK2 PARS2 PCGF2 PCNT PHIP PI4K2B PIEZO2 PIK3CA PIWIL4 PMS1 PMS2 POLG POLR1H PPM1D PPP3CA PRKCG PRKG1 PRNP PTCHD1 PTEN
PTPRD PTPRF PTPRG PUF60 PWAR1 PWRN1 RAB39B RAD21 RAI1 RBFOX1 RERE RFC2 RPS20 RPS6KA3 RREB1 RSRC1 RXRG SATB2 SCAPER SCN3A SCN8A SDHA SEC24C SEMA3E SEMA4A
SEMA6D SETBP1 SETD5 SFTA2 SH2B1 SH3KBP1 SHANK2 SIM1 SIN3A SLC13A5 SLC1A2 SLC2A1 SLC4A10 SLC6A3 SLC6A8 SLC6A9 SLC9A7 SLITRK1 SMC1A SMC3 SMPD1 SNHG14 SNORD115-1 SNORD116-1 SNRPN
SORCS2 SORCS3 SOX5 SPAG16 SPG7 SPRED1 SRPX2 ST3GAL3 STEEP1 STS STT3A STXBP1 SYNE1 SYNGAP1 SYNJ1 SYP SZT2 TACR1 TAF9BP2 TAX1BP3 TBC1D24 TBL2 TBX1 TCF20 TCF4
TENM4 TGFBR2 THRB TIMM8A TLK2 TMEM47 TPH2 TRAK1 TRAPPC14 TRIM26 TRIO TSC1 TSC2 TSPAN7 TUBB2B UBA5 UBE3A UFD1 UPF3B USP27X USP9X VPS13A VPS13B WAC WDPCP
WWOX YWHAG ZDHHC9 ZFPM2 ZNF292 ZNF41 ZNF615 ZNF711 ZNF81
